Organism: Mus musculus
Source: Gene Ontology annotations
Aspect: biological process
Evidence codes: IEA electronic annotation; IGI genetic interaction; IMP mutant phenotype

Genes annotated directly (10):
- Tox (thymocyte selection-associated high mobility group box): acts upstream of or within, IMP PMID:20818394
- Rorc (RAR-related orphan receptor gamma): involved in, IMP PMID:14691482
- Stat5b (signal transducer and activator of transcription 5B): acts upstream of or within, IGI with Stat5a (results in development of Peyer's patch) PMID:15294943 | involved in, IEA
- Tcf3 (transcription factor 3): acts upstream of or within, IGI with Tcf3 (results in development of Peyer's patch) PMID:17452521
- Ikzf1 (IKAROS family zinc finger 1): acts upstream of or within, IMP PMID:7923373
- Stat5a (signal transducer and activator of transcription 5A): acts upstream of or within, IGI with Stat5b (results in development of Peyer's patch) PMID:15294943 | involved in, IEA
- Ada (adenosine deaminase): acts upstream of or within, IMP (results in development of small intestine) PMID:10720488
- Cacnb4 (calcium channel, voltage-dependent, beta 4 subunit): acts upstream of or within, IMP (results in development of Peyer's patch) PMID:5037658
- Nkx2-3 (NK2 homeobox 3): acts upstream of or within, IMP (results in development of Peyer's patch) PMID:10790368
- Id2 (inhibitor of DNA binding 2): acts upstream of or within, IGI with Tcf3 (results in development of Peyer's patch) PMID:17452521

Further genes annotated to more specific terms (3):
Ret, Artn, Foxl1

GO term: Peyer's patch development
The process whose specific outcome is the progression of Peyer's patches over time, from their formation to the mature structure. Peyer's patches are typically found as nodules associated with gut epithelium with distinct internal structures including B- and T-zones for the activation of lymphocytes.
Identifier: GO:0048541
Parent terms: is a mucosa-associated lymphoid tissue development
Child terms with annotated genes: Peyer's patch morphogenesis (3)
